Disease: polyhydramnios
Species: Homo sapiens
Database: Alliance of Genome Resources disease annotations
Description: A placenta disease that is characterized by an excess of amniotic fluid in the amniotic sac.
Identifier: DOID:8488
Synonyms: hydramnios
Parent terms: is a placenta disease
Child terms with annotated genes: polyhydramnios, megalencephaly, and symptomatic epilepsy (1)
Evidence codes: IEP expression pattern

Associated genes (1):
- LNPEP (leucyl and cystinyl aminopeptidase): marker, IEP PMID:1789335

Further genes annotated to more specific terms (1):
- STRADA (STE20 related adaptor alpha)
